gastric antrum
Rattus norvegicus, TISSUES (Jensen lab), knowledge channel; confidence from 1 to 5

The dilated portion of the pyloric part of the stomach, between the body of the stomach and the pyloric canal.

Identifier: BTO:0001732
Parent terms: part of stomach
Aspect: BrendaTissueOBO

Genes annotated directly (2):
- Tff2 (trefoil factor 2): confidence 4, UniProtKB-RC
- Gast (gastrin): confidence 4, UniProtKB-RC
